Gene set: TG(22:5(4Z,7Z,10Z,13Z,16Z)/20:4(8Z,11Z,14Z,17Z)/o-18:0)
Species: Homo sapiens
Database: Harmonizome dataset HMDB Metabolites of Enzymes
Link: http://www.hmdb.ca/metabolites/HMDB55116
Set type: metabolite
Association: protein-metabolite associations by manual literature curation
Measurement: association by literature curation

Genes (34):
- APOA1 (apolipoprotein A1)
- APOA4 (apolipoprotein A4)
- APOA5 (apolipoprotein A5)
- APOB (apolipoprotein B)
- APOC3 (apolipoprotein C3)
- APOE (apolipoprotein E)
- CD36 (CD36 molecule (CD36 blood group))
- CEL (carboxyl ester lipase)
- CES1 (carboxylesterase 1)
- CETP (cholesteryl ester transfer protein)
- CPT1A (carnitine palmitoyltransferase 1A)
- CPT1B (carnitine palmitoyltransferase 1B)
- CPT2 (carnitine palmitoyltransferase 2)
- DGAT1 (diacylglycerol O-acyltransferase 1)
- DGAT2 (diacylglycerol O-acyltransferase 2)
- LIPA (lipase A, lysosomal acid type)
- LIPC (lipase C, hepatic type)
- LIPE (lipase E, hormone sensitive type)
- LIPF (lipase F, gastric type)
- LIPG (lipase G, endothelial type)
- LPL (lipoprotein lipase)
- MGLL (monoglyceride lipase)
- MOGAT1 (monoacylglycerol O-acyltransferase 1)
- MOGAT2 (monoacylglycerol O-acyltransferase 2)
- MOGAT3 (monoacylglycerol O-acyltransferase 3)
- MTTP (microsomal triglyceride transfer protein)
- P4HB (prolyl 4-hydroxylase subunit beta)
- PLB1 (phospholipase B1)
- PNLIP (pancreatic lipase)
- PNLIPRP1 (pancreatic lipase related protein 1)
- PNLIPRP2 (pancreatic lipase related protein 2 (gene/pseudogene))
- PNPLA3 (patatin like domain 3, 1-acylglycerol-3-phosphate O-acyltransferase)
- PNPLA4 (patatin like domain 4, phospholipase and triacylglycerol lipase)
- SLC27A1 (solute carrier family 27 member 1)
